Organism: Homo sapiens
Source: Enrichr library Rummagene transcription factors
Set type: gene sets mined from supplementary tables of open-access papers
Resource: https://rummagene.com/

Genes (10):
- CREBBP (CREB binding lysine acetyltransferase)
- ELK1 (ETS transcription factor ELK1)
- FOSL2 (FOS like 2, AP-1 transcription factor subunit)
- HDAC1 (histone deacetylase 1)
- KAT2B (lysine acetyltransferase 2B)
- NFATC1 (nuclear factor of activated T cells 1)
- PML (PML nuclear body scaffold)
- SMARCB1 (SWI/SNF related BAF chromatin remodeling complex subunit B1)
- STAT1 (signal transducer and activator of transcription 1)
- TCF7L2 (transcription factor 7 like 2)

Set: PMC7426400-Data Sheet 1.docx-7-BACH1 BACH1
Study: PMC7426400
